Organism: Schizosaccharomyces pombe
Source: PomBase single-locus phenotype annotations

Genes whose perturbation gives this phenotype (1):
- etd1 (Spg1-binding protein Etd1): etd1delta (deletion, cell growth assay) PMID:19736319

Phenotype: decreased protein localization to mitotic spindle pole body during anaphase B
A cell phenotype observed in the vegetative growth phase of the life cycle in which the localization of a protein to the mitotic spindle pole body is decreased during anaphase B of mitosis.
Identifier: FYPO:0007580
Synonyms: decreased protein localisation to mitotic spindle pole body during anaphase B; decreased protein localization to mitotic SPB during anaphase B; decreased protein localization to spindle pole body during anaphase B during vegetative growth; decreased protein localization to spindle pole body during mitotic anaphase B; reduced protein localization to mitotic spindle pole body during anaphase B
Parent terms: is a decreased protein localization to mitotic spindle pole body during anaphase
